Chagas Cardiomyopathy
Homo sapiens, Harmonizome dataset DisGeNET Gene-Disease Associations

a form of cardiomyopathy that develops as a result of Chagas disease, an infection with the protozoan parasite Trypanosoma Cruzi (Experimental Factor Ontology, EFO_0005529)

Link: https://www.disgenet.org/browser/0/1/0/C0007930
Set type: disease
Association: gene-disease associations curated from genetic association studies
Measurement: genetic association by data aggregation from genome-wide association and other genetic association studies

Genes (36):
IRF3 TRIM21 MBL2 MMP2 IL10 IL17A DDX39B NGF IL18 ACE CSF3 CXCR5 SLCO1B1 LTA MAL MMP9 ACTC1 BDNF LGALS3 PCNA CXCL10 HLA-C IL6 CXCL9 TIRAP
SLC7A9 ALOX5 CD274 NFKBIL1 CASP1 DDX39A ILRUN IL12B TYK2 ADIPOQ EDN1
